GO term: midbrain-hindbrain boundary initiation
Species: Macaca mulatta
Database: Gene Ontology annotations
Description: The regionalization process that gives rise to the midbrain-hindbrain boundary. The midbrain-hindbrain domain of the embryonic brain is comprised of the mesencephalic vesicle and the first rhombencephalic vesicle at early somitogenesis stages. An organizing center at the boundary patterns the midbrain and hindbrain primordia of the neural plate.
Identifier: GO:0021547
Synonyms: MHB biosynthesis; MHB formation; midbrain-hindbrain boundary biosynthesis; midbrain-hindbrain boundary formation
Parent terms: is a regionalization; is a formation of anatomical boundary; part of neural plate anterior/posterior regionalization; part of midbrain-hindbrain boundary development
Aspect: biological process
Evidence codes: IEA electronic annotation

Genes annotated directly (1):
- SSBP3 (single stranded DNA binding protein 3): involved in, IEA
